Organism: Danio rerio
Source: Alliance of Genome Resources curated wild-type expression
Aspect: zebrafish anatomy

Genes expressed here (1):
- th (tyrosine hydroxylase): (Hatching:Long-pec, immunohistochemistry) PMID:20017210; (Larval:Day 5, immunohistochemistry) PMID:20017210; 3 more

Structure: preopticohypothalamic tract
CNS white matter, axonal tract between the preoptic region and ventral diencephalon.
Identifier: ZFA:0005344
Parent terms: is a white matter
